Fetal Development-L1-Islet Endocrine Cells
Homo sapiens, Enrichr library Azimuth 2023

Set type: marker genes of a cell type
Resource: https://azimuth.hubmapconsortium.org/

Genes (9):
CADPS, CPE, ERO1B, GNAS, INS, MAFB, MEIS2, PCSK1N, TTR
